microRNA set: mitochondrial tRNA pseudouridine synthesis (GO:0070902)
Species: Homo sapiens
Database: miEAA, GO Annotations indirect mature

microRNAs (8):
- hsa-let-7b-5p
- hsa-miR-124-3p
- hsa-miR-151a-3p
- hsa-miR-193b-3p
- hsa-miR-30d-5p
- hsa-miR-361-5p
- hsa-miR-375-3p
- hsa-miR-98-5p
